# THIORPHAN

Organism: Homo sapiens
Source: DSigDB
Evidence: ChEMBL activity

Targets (1):
- NFE2L2 (NFE2 like bZIP transcription factor 2): Potency 10322.5 nM
